cytoplasmic microtubule
Xenopus tropicalis, Gene Ontology annotations

Any microtubule in the cytoplasm of a cell.

Identifier: GO:0005881
Parent terms: is a microtubule; part of cytoplasm
Child terms with annotated genes: astral microtubule (1); axonemal microtubule (20)
Aspect: cellular component
Evidence codes: IBA biological aspect of ancestor; IEA electronic annotation; ISS sequence or structural similarity

Genes annotated directly (4):
- apc (adenomatous polyposis coli): colocalizes with, IBA
- apc2 (adenomatosis polyposis coli 2): colocalizes with, IBA
- clmp (CXADR-like membrane protein): located in, IEA; ISS
- selenos (selenoprotein S): located in, ISS

Genes annotated directly: is active in, IBA (18):
- cfap96 (cilia and flagella associated protein 96)
- clasp1 (cytoplasmic linker associated protein 1)
- dnhd1 (dynein heavy chain domain 1)
- enkd1 (enkurin domain containing 1)
- gramd2b (GRAM domain containing 2B)
- gtse1 (G2 and S-phase expressed 1)
- map10 (microtubule associated protein 10)
- mapre1 (microtubule associated protein RP/EB family member 1)
- mapre2 (microtubule associated protein RP/EB family member 2)
- mapre3 (microtubule associated protein RP/EB family member 3)
- reep1 (receptor accessory protein 1)
- reep2 (receptor accessory protein 2)
- reep3 (receptor accessory protein 3)
- reep4 (receptor accessory protein 4)
- snph (syntaphilin)
- sybu (syntabulin)
- togaram1 (TOG array regulator of axonemal microtubules 1)
- togaram2 (TOG array regulator of axonemal microtubules 2)

Further genes annotated to more specific terms (21):
saxo2, cfap20, nme7, cimip2c, map9, LOC116411510, cfap210, LOC116410971, pierce2, cep162, dnaaf8, ift70a, efhb, efhc1, enkur, mns1, cimip2b, LOC100490937, LOC100497718, spmip8, efhc2
